# branched-chain amino acid catabolic process

Organism: Macaca mulatta
Source: Gene Ontology annotations
Aspect: biological process
Evidence codes: IBA biological aspect of ancestor; IEA electronic annotation

The chemical reactions and pathways resulting in the breakdown of amino acids containing a branched carbon skeleton, comprising isoleucine, leucine and valine.

Genes annotated directly (3):
- BCKDHB (branched chain keto acid dehydrogenase E1 subunit beta): involved in, IBA; IEA
- LOC704978: involved in, IBA
- BCKDHA (branched chain keto acid dehydrogenase E1 subunit alpha): involved in, IBA; IEA

Genes annotated directly: involved in, IEA (10):
DBT PPM1K ECHDC2 BCAT2 AUH BGLAP SLC25A44 DLD ECHS1 TMEM91

Further genes annotated to more specific terms (11):
HIBADH, HIBCH, IVD, HMGCLL1, ALDH6A1, HMGCL, MCCC2, ACADSB, HSD17B10, ACAD8, BCAT1

Identifier: GO:0009083
Synonyms: branched chain family amino acid breakdown; branched chain family amino acid catabolic process; branched chain family amino acid catabolism; branched chain family amino acid degradation
Parent terms: is a amino acid catabolic process; is a branched-chain amino acid metabolic process; is a carboxylic acid catabolic process
Child terms with annotated genes: L-isoleucine catabolic process (6); L-leucine catabolic process (9); L-valine catabolic process (9); branched-chain alpha-keto acid decarboxylation to branched-chain acyl-CoA (3)
